Organism: Homo sapiens
Source: DisGeNET, all sources
Class: Neoplastic Process

Score below 0.1, mostly text-mined (9):
HMGA2, ACTB, CD6, CD34, CYP19A1, PGR, VIM, YAP1, PACC1

Disease: Aggressive angiomyxoma
UMLS: C1306242
